Organism: Gallus gallus
Source: Gene Ontology annotations
Aspect: biological process
Evidence codes: IEA electronic annotation

Genes annotated directly (2):
- FGF3 (fibroblast growth factor 3): involved in, IEA
- FGF8 (fibroblast growth factor 8): involved in, IEA

GO term: negative regulation of cardiac muscle tissue development
Any process that stops, prevents, or reduces the frequency, rate or extent of cardiac muscle tissue development.
Identifier: GO:0055026
Synonyms: down regulation of cardiac muscle development; down-regulation of cardiac muscle development; downregulation of cardiac muscle development; negative regulation of heart muscle development
Parent terms: is a negative regulation of striated muscle tissue development; is a regulation of cardiac muscle tissue development
Regulates: negatively regulates cardiac muscle tissue development
